BLK human kinase ARCHS4 coexpression
Homo sapiens, Enrichr library ARCHS4 Kinases Coexp

Set type: genes whose expression correlates most with the named gene across public RNA-seq samples
Resource: http://amp.pharm.mssm.edu/archs4

Genes (299):
ABCA7, ACAP1, ADAM28, AHSA2P, AKAP17A, AKNA, ALOX5, ANKRD13A, ANKRD33B, APBB1IP, ARHGAP17, ARHGAP25, ARHGAP27, ARHGAP30, ARHGAP4, ARHGAP45, ARHGEF1, ARHGEF18, ATP2A3, BANK1, BAZ2A, BCL2, BIRC3, BLNK, BMF,
BTAF1, BTG1, BTK, BTLA, BUD13P1, CARD11, CARMIL2, CCDC69, CCDC88B, CCDC88C, CD180, CD19, CD22, CD37, CD40, CD48, CD53, CD72, CD74, CD79A, CD79B, CD80, CDC42SE1, CH507-9B2.1, CIITA,
CLASRP, CLEC17A, CLEC2D, CLECL1, CNR2, CORO1A, CPNE5, CR2, CRTC2, CSK, CTB-133G6.1, CTD-2207O23.3, CXCR4, CXCR5, CYB561A3, CYBC1, CYTH1, DBNL, DDX17, DENND1C, DENND4B, DGKD, DOCK2, DOCK8, DOK3,
DPEP2, DUSP22, EDEM1, ENTPD1, ETS1, EVL, FAM53B, FCER2, FCGR2B, FCHSD1, FCHSD2, FCMR, FCRL2, FCRL3, FCRL5, FCRLA, FGD2, FGD3, FMNL1, FNBP1, FNBP4, GCSAM, GGA2, GGA3, GLYATL1B,
GMIP, GPR132, GPR15, GPR55, GPSM3, GRAP, GRAPL, GRB2, GRK2, GRK6, GVINP1, HCLS1, HLA-B, HLA-DMA, HLA-DMB, HLA-DOA, HLA-DOB, HLA-DPA1, HLA-DPB1, HLA-DQA1, HLA-DQB1, HLA-DRA, HLA-DRB1, HVCN1, ICOSLG,
IFNLR1, IGHD, IGHJ3P, IGHM, IGHV3-48, IGKV1-9, IKZF2, IKZF3, IL10RA, IL16, IL21R, IL4R, INPP5D, IRF3, IRF4, IRF5, IRF8, ITSN2, JADE2, KCNN4, KDM2A, KDM4B, KIAA0040, KLF13, KLF2,
KLHL6, LAPTM5, LENG8, LILRB1, LIMD1, LIMD2, LRCH4, LSP1, LY75, LY9, LYN, MAP3K1, MAP3K14, MAP4K1, MAP4K2, MARCHF1, MARF1, MCOLN2, MEF2B, MICAL1, MKNK2, MLLT6, MOB3A, MS4A1, MYO1G,
MYO9B, NADSYN1, NAPSB, NCF1C, NCKAP1L, NFATC1, NIBAN3, NLRC5, NOP53, NSUN5P1, NUP210, OGT, OR4K5, ORAI2, P2RX5, P2RY10, P2RY8, PACS1, PARP15, PARVG, PAX5, PGGHG, PIK3AP1, PIK3CD, PITPNM2,
PLEKHA2, PLEKHF2, PNOC, POLM, POU2AF1, POU2F2, PPP1R16B, PPP1R9B, PRDM2, PRKCB, PRKD2, PSD4, PTK2B, PTPN6, PTPRCAP, QSOX2, RABEP2, RAC2, RALGPS2, RAPGEF1, RASAL3, RASGRP2, RBM38, RCSD1, RFTN1,
RIPOR2, RNASET2, RP11-330H6.5, RP11-564A8.8, RUBCNL, RUNX3, SASH3, SCIMP, SEL1L3, SEMA4B, SEPTIN6, SEPTIN9, SF1, SGPP1, SH3BP5, SIDT1, SIPA1, SIPA1L3, SMAP2, SNRNP70, SNX25, SP110, SP140, SPIB, SRRM2,
STAP1, STARD5, STAT6, SUN2, SWAP70, SYK, SYNE3, SYVN1, TAF5L, TAGAP, TAP2, TBC1D10C, TBC1D27P, TCF3, TCL1A, TEP1, TEPSIN, TFEB, TIFA, TLR10, TLR6, TLR7, TLR9, TMC6, TMC8,
TMEM131L, TNFRSF13B, TNFRSF13C, TNFRSF14, TNFRSF8, TRAF1, TRAF3, TRAF3IP3, TRAF5, TRAPPC10, TREML2, TRIM64B, TUBB4BP3, TUBGCP6, TYK2, VAMP1, VPREB3, WAS, WDFY4, WIPF1, XXBAC-BPG246D15.9, ZBTB32, ZMIZ2, ZNF318
